Organism: Homo sapiens
Source: Rat Genome Database disease ontology annotations
Evidence codes: EXP inferred from experiment; ISO sequence orthology

Genes annotated directly (11):
- ALPI (alkaline phosphatase, intestinal): ISO PMID:28985873
- BDNF (brain derived neurotrophic factor): ISO PMID:30417952
- FOXP3 (forkhead box P3): treatment, ISO PMID:32227764
- GABRA1 (gamma-aminobutyric acid type A receptor subunit alpha1): ISO PMID:30417952
- GPER1 (G protein-coupled estrogen receptor 1): ameliorates, ISO PMID:30354811
- IL10 (interleukin 10): treatment, ISO PMID:32227764
- IL21 (interleukin 21): treatment, ISO PMID:32227764
- NLRP3 (NLR family pyrin domain containing 3): EXP from CTD PMID:40602439
- RORC (RAR related orphan receptor C): treatment, ISO PMID:32227764
- SOCS1 (suppressor of cytokine signaling 1): ISO PMID:30820436
- TLR4 (toll like receptor 4): EXP from CTD PMID:35390362

Disease: Dysbiosis
Changes in quantitative and qualitative composition of MICROBIOTA. The changes may lead to altered host microbial interaction or homeostatic imbalance that can contribute to a disease state often with inflammation.
Identifier: DOID:9007204
Synonyms: Disbacterioses; Disbacteriosis; Disbioses; Disbiosis; Dysbacterioses; Dysbacteriosis
Parent terms: is a Pathologic Processes
